Disease: buphthalmos
Species: Rattus norvegicus
Database: Alliance of Genome Resources disease annotations
Description: A hydrophthalmos characterized by early onset glaucoma in one or both eyes with elevated intraocular pressure, increased corneal diameter, and swelling of the globe and has symptom early vision loss, photophobia, blepharospasm, tearing, increased corneal diameter, increased corneal thickness, and enlarged globe. Buphthalmos is caused by severe congenital defects of the trabecular meshwork and anterior chamber angle that block aqueous outflow and raises intraocular pressure, leading to optic nerve atrophy and early vision loss.
Identifier: DOID:11211
Synonyms: GLAUCOMA 3A; GLC3; GLC3A; primary congenital glaucoma 3, A; primary congenital glaucoma 3A; simple buphthalmos
Parent terms: is a primary congenital glaucoma; is a hydrophthalmos
Evidence codes: IEA electronic annotation

Associated genes (4):
- Cyp1b1 (cytochrome P450, family 1, subfamily b, polypeptide 1): implicated via orthology, IEA based on CYP1B1 (Hsa), Cyp1b1 (Mmu); IEA based on CYP1B1 (Hsa)
- Foxc1 (forkhead box C1): implicated via orthology, IEA based on Foxc1 (Mmu)
- Lrp2 (LDL receptor related protein 2): implicated via orthology, IEA based on lrp2a (Dre)
- Tyr (tyrosinase): implicated via orthology, IEA based on Tyr (Mmu)
